# progressive familial intrahepatic cholestasis 2

Organism: Mus musculus
Source: Alliance of Genome Resources disease annotations
Evidence codes: IEA electronic annotation

A progressive familial intrahepatic cholestasis characterized by autosomal recessive inheritance that has material basis in mutation in the ABCB11 gene on chromosome 2q31.

Associated genes (1):
- Abcb11 (ATP-binding cassette, sub-family B member 11): implicated via orthology, IEA based on ABCB11 (Hsa); IEA based on ABCB11 (Hsa), abcb11b (Dre)

Identifier: DOID:0070222
Synonyms: BSEP deficiency; PFIC2; progressive familial intrahepatic cholestasis type 2
Parent terms: is a autosomal recessive disease; is a progressive familial intrahepatic cholestasis
